Organism: Caenorhabditis elegans
Source: WormEnrichr library Coexpression Predicted GO Molecular Function 2018
Set type: genes predicted for the term from their co-expression with genes already linked to it

Genes (59):
- rsp-6 (putative splicing factor, arginine/serine-rich 6)
- ran-1 (GTP-binding nuclear protein ran-1)
- brc-1 (Breast cancer type 1 susceptibility protein homolog;RING-type E3 ubiquitin transferase BRCA1)
- rnp-2 (RRM domain-containing protein)
- lsm-1 (U6 snRNA-associated Sm-like protein LSm1)
- cdl-1 (Histone RNA hairpin-binding protein)
- snu-13 (Small nuclear ribonucleoprotein associated homolog 13)
- rpa-2 (Replication protein A C-terminal domain-containing protein)
- sut-6 (FHA domain-containing protein)
- snr-3 (Sm domain-containing protein;putative small nuclear ribonucleoprotein Sm D1)
- rbx-1 (RING-box protein 1)
- rpb-10 (DNA-directed RNA polymerases I, II, and III subunit RPABC5)
- let-49 (Mediator of RNA polymerase II transcription subunit 7)
- cyn-12 (Peptidyl-prolyl cis-trans isomerase)
- rpb-12 (DNA-directed RNA polymerases I, II, and III subunit RPABC4)
- cfim-1 (Cleavage and polyadenylation specificity factor subunit 5)
- psf-2 (putative DNA replication complex GINS protein PSF2)
- bub-3 (Mitotic checkpoint protein bub-3)
- apc-11 (Anaphase-promoting complex subunit 11)
- lin-54 (CRC domain-containing protein;Protein lin-54)
- ssup-72 (RNA polymerase II subunit A C-terminal domain phosphatase ssup-72)
- cks-1 (Cyclin-dependent kinases regulatory subunit)
- gut-2 (U6 snRNA-associated Sm-like protein LSm2)
- rad-51 (DNA repair protein RAD51 homolog)
- ska-1 (SKA complex subunit 1)
- rpb-7 (DNA-directed RNA polymerase II subunit RPB7)
- chk-1 (Serine/threonine-protein kinase chk-1)
- taf-13 (Transcription initiation factor TFIID subunit 13)
- C08B6.8 (Exonuclease domain-containing protein;putative oligoribonuclease)
- snrp-3 (U1 small nuclear ribonucleoprotein C)
- lsm-4 (putative U6 snRNA-associated Sm-like protein LSm4)
- crn-1 (Flap endonuclease 1)
- rnp-4 (RNA-binding protein rnp-4)
- rsp-4 (putative splicing factor, arginine/serine-rich 4)
- cpf-2 (RRM domain-containing protein)
- rpb-6 (putative DNA-directed RNA polymerases I, II, and III subunit RPABC2)
- rfc-3 (Replication factor C subunit 3)
- mdt-20 (Mediator of RNA polymerase II transcription subunit 20)
- csn-5 (COP9 signalosome complex subunit 5)
- snr-5 (putative small nuclear ribonucleoprotein F)
- tipn-1 (Protein TIPIN homolog)
- taf-11.3 (Transcription initiation factor TFIID subunit 11)
- pot-1 (Protection of telomeres homolog 1)
- pmlr-1 (FHA domain-containing protein)
- cyn-11 (Peptidyl-prolyl cis-trans isomerase 11)
- hmg-5 (HMG box-containing protein 5)
- cyn-10 (Peptidyl-prolyl cis-trans isomerase 10)
- htz-1 (Histone H2A.V)
- popl-4 (Ribonuclease P protein subunit p29)
- dscc-1 (Sister chromatid cohesion protein DCC1)
- rnp-3 (RRM domain-containing protein)
- psf-1 (putative DNA replication complex GINS protein PSF1)
- dhfr-1 (Putative dihydrofolate reductase)
- pcn-1 (Proliferating cell nuclear antigen)
- lin-53 (putative histone-binding protein lin-53)
- dpy-30 (Dosage compensation protein dpy-30)
- baf-1 (Barrier-to-autointegration factor 1)
- rpb-3 (DNA-directed RNA polymerase RpoA/D/Rpb3-type domain-containing protein)
- ubc-18 (Ubiquitin-conjugating enzyme E2 ubc-18)

Gene list: DNA-directed 5'-3' RNA polymerase activity (GO:0003899)
